SCNN1D
Homo sapiens, Enrichr library BioPlex 2017

Set type: proteins that physically interact with the named protein or belong to its complex
Resource: http://bioplex.hms.harvard.edu/

Genes (18):
- ABHD16A (abhydrolase domain containing 16A, phospholipase)
- LRRC3 (leucine rich repeat containing 3)
- TAP2 (transporter 2, ATP binding cassette subfamily B member)
- ANGEL1 (angel homolog 1)
- CLPTM1 (CLPTM1 regulator of GABA type A receptor forward trafficking)
- ALG9 (ALG9 alpha-1,2-mannosyltransferase)
- AMIGO1 (adhesion molecule with Ig like domain 1)
- MTFR2 (mitochondrial fission regulator 2)
- LOC100507680
- DPY19L1 (dpy-19 like C-mannosyltransferase 1)
- CFAP74 (cilia and flagella associated protein 74)
- DNAJC16 (DnaJ heat shock protein family (Hsp40) member C16)
- CANX (calnexin)
- ERMP1 (endoplasmic reticulum metallopeptidase 1)
- POMT1 (protein O-mannosyltransferase 1)
- CLSTN3 (calsyntenin 3)
- STX11 (syntaxin 11)
- LRP12 (LDL receptor related protein 12)
